Yaba monkey tumor virus Ser/Thr kinase
Homo sapiens, Enrichr library Virus-Host PPI P-HIPSTer 2020

Set type: human proteins that interact, or are predicted to interact, with a virus or viral protein
Resource: http://phipster.org/

Genes (40):
MYC TRIB3 YWHAE CTNNB1 YWHAZ ELAVL1 RBL2 RUNX1T1 COBL HDAC1 EP300 GOLGA4 YWHAH GSK3B FN1 CSNK2A1 PKN3 GSK3A RBL1 ATM HSPA4 TP53 GRB2 MSN YWHAQ
RAD23B VCP SRC APP STAT3 EGFR STAT1 SFN YWHAG TSSK2 YWHAB BRCA1 CDK2 RB1 ITGA4
